Organism: Danio rerio
Source: Gene Ontology annotations
Aspect: biological process
Evidence codes: IBA biological aspect of ancestor

Genes annotated directly (2):
- anapc5 (anaphase promoting complex subunit 5): involved in, IBA
- anapc7 (anaphase promoting complex subunit 7): involved in, IBA

GO term: positive regulation of mitotic metaphase/anaphase transition
Any process that activates or increases the frequency, rate or extent of the cell cycle process in which a cell progresses from metaphase to anaphase during mitosis, triggered by the activation of the anaphase promoting complex by Cdc20/Sleepy homolog which results in the degradation of Securin.
Identifier: GO:0045842
Synonyms: up regulation of mitotic metaphase/anaphase transition; up-regulation of mitotic metaphase/anaphase transition; upregulation of mitotic metaphase/anaphase transition
Parent terms: is a regulation of mitotic metaphase/anaphase transition; is a positive regulation of mitotic nuclear division; is a positive regulation of mitotic sister chromatid separation; is a positive regulation of mitotic cell cycle phase transition; is a positive regulation of metaphase/anaphase transition of cell cycle
Regulates: positively regulates metaphase/anaphase transition of mitotic cell cycle
